Phenotype: alula
Species: Drosophila melanogaster
Database: FlyBase phenotype annotations (phenotypic class, or the anatomical structure affected)

Genes whose perturbation gives this phenotype (1):
- elB (elbow B): elB<9> PMID:9175495; elB<5> PMID:9175495; elB<7> PMID:9175495
